microRNA set: AC002314.4
Species: Homo sapiens
Database: miEAA, NPInter mature

microRNAs (3):
hsa-miR-34c-5p, hsa-miR-224-5p, hsa-miR-370-3p
